Organism: Xenopus tropicalis
Source: Gene Ontology annotations
Aspect: molecular function
Evidence codes: IBA biological aspect of ancestor; IEA electronic annotation

Genes annotated directly: enables, IEA; IBA (4):
st3gal4, st3gal8, st3gal2, st3gal1

GO term: beta-galactoside (CMP) alpha-2,3-sialyltransferase activity
Catalysis of the reaction: CMP-N-acetylneuraminate + beta-D-galactosyl-(1->3)-N-acetyl-alpha-D-galactosaminyl-R = CMP + alpha-N-acetylneuraminyl-(2->3)-beta-D-galactosyl-(1->3)-N-acetyl-alpha-D-galactosaminyl-R.
Identifier: GO:0003836
Parent terms: is a sialyltransferase activity
